Hyperkalemia
Homo sapiens, Rat Genome Database disease ontology annotations

Abnormally high potassium concentration in the blood, most often due to defective renal excretion. It is characterized clinically by electrocardiographic abnormalities (elevated T waves and depressed P waves, and eventually by atrial asystole). In severe cases, weakness and flaccid paralysis may occur. (Dorland, 27th ed)

Identifier: DOID:9001961
Synonyms: Hyperkalemias; Hyperpotassemia; Hyperpotassemias
Parent terms: is a Water-Electrolyte Imbalance
Child terms with annotated genes: dehydrated hereditary stomatocytosis 1 (1); Pseudohyperkalemia, Familial, 2, due to Red Cell Leak (2)
Evidence codes: EXP inferred from experiment; IAGP association of genotype and phenotype

Genes annotated directly (8):
- CYP11B1 (cytochrome P450 family 11 subfamily B member 1): IAGP from ClinVar PMID:25741868
- CLCN5 (Cl-/H+ antiporter 5): IAGP from ClinVar PMID:25741868
- INS (insulin): EXP from CTD PMID:20466255
- CYP21A2 (cytochrome P450 family 21 subfamily A member 2): IAGP from ClinVar PMID:20080860; IAGP from ClinVar PMID:25741868
- COL4A4 (collagen type IV alpha 4 chain): IAGP from ClinVar PMID:25741868
- CYP17A1 (cytochrome P450 family 17 subfamily A member 1): EXP from CTD PMID:18645707
- CYP11B2 (cytochrome P450 family 11 subfamily B member 2): IAGP from ClinVar PMID:12788848; IAGP from ClinVar PMID:15240589
- CYP11A1 (cytochrome P450 family 11 subfamily A member 1): IAGP from ClinVar

Further genes annotated to more specific terms (3):
- ABCB6 (ATP binding cassette subfamily B member 6 (LAN blood group))
- PIEZO1 (piezo type mechanosensitive ion channel component 1 (Er blood group))
- SLC4A1 (solute carrier family 4 member 1 (Diego blood group))
